microRNA set: ZUFSP
Species: Homo sapiens
Database: miEAA, NPInter mature

microRNAs (11):
hsa-miR-708-3p, hsa-miR-138-2-3p, hsa-miR-212-5p, hsa-miR-28-3p, hsa-miR-154-3p, hsa-miR-539-3p, hsa-miR-487a-3p, hsa-miR-1298-5p, hsa-miR-361-3p, hsa-miR-328-3p, hsa-miR-431-5p
